negative regulation of multicellular organism growth
Dictyostelium discoideum, Gene Ontology annotations

Any process that stops, prevents, or reduces the frequency, rate or extent of growth of an organism to reach its usual body size.

Identifier: GO:0040015
Synonyms: negative regulation of body growth; negative regulation of body size
Parent terms: is a regulation of multicellular organism growth; is a negative regulation of developmental growth; is a negative regulation of multicellular organismal process
Regulates: negatively regulates multicellular organism growth
Aspect: biological process
Evidence codes: IMP mutant phenotype

Genes annotated directly (1):
- ctnA (component of the counting factor complex): acts upstream of or within, IMP PMID:10444594
